Compound: I-C11
Species: Homo sapiens
Database: Probes & Drugs

Targets (6):
- PTPN11 (protein tyrosine phosphatase non-receptor type 11): biochemical pActivity 4.44
- PTPN9 (protein tyrosine phosphatase non-receptor type 9): biochemical pActivity 4.5
- PTPN22 (protein tyrosine phosphatase non-receptor type 22): inhibitor; biochemical pActivity 5.44
- PTPN7 (protein tyrosine phosphatase non-receptor type 7): biochemical pActivity 4.49
- PTPN1 (protein tyrosine phosphatase non-receptor type 1): inhibitor; biochemical pActivity 4.93
- PTPN13 (protein tyrosine phosphatase non-receptor type 13): biochemical pActivity 4.43
